Transcription factor: SAFB (scaffold attachment factor B)
Species: Homo sapiens
Database: ChEA3 tissue library, endocrine glands
Content: genes co-expressed with the factor in samples of this tissue

Co-expressed genes (300):
FUS CIZ1 ILF3 SRRT TAB1 DDX23 SSRP1 PPP1R12C CNOT3 ZNF777 CCAR2 DAZAP1 CXXC1 CPSF1 U2AF2 SMARCA4 STK25 DDX54 ZNF513 HNRNPA2B1 TOP1MT HNRNPUL2-BSCL2 PPP6R1 SCRIB GTF2F1
CLASRP ANXA11 CCDC61 TLE5 LIG1 ZNF653 ATN1 EML3 PCGF2 LRRC45 CEP131 HNRNPD RAB11FIP3 ZNF512B VANGL2 ZNF692 ABL1 ATP13A1 PRR12 EIF4G1 CAPZB NELFB ANP32B CMTR1 RBM17
UBTF MINK1 PPM1M IFT54 TTC13 NCOR2 SMC1A CSNK1G2 SF3B2 ZNF30 ZNF76 ZDHHC8 HIRIP3 PKN3 POLRMT CCDC9 MMP17 TAF15 FHOD1 RGS14 KEAP1 MARK4 SCAF1 RIBC1 PRRC2A
SH3BP5L ANKRD11 MACROH2A1 SNRNP200 ADAM15 SNAPC4 ENG RPS16 TDRD7 CRYZ PAF1 PTPRA REXO4 NRGN EFNA3 MAP3K11 RPA1 NUCLEOLIN ZDHHC1 CFAP184 CLEC5A RAPGEFL1 CHD3 DUS1L PRKCSH
PI4KB EWSR1 RAD21L1 PRKXP1 FLII RHOT2 HYI HNRNPDL INO80E FKBP8 PRR14 ABTB1 CLPTM1L PRCC CASC3 ZMIZ2 WDR1 ARHGEF16 GSDMD MAP7D1 SH3GLB2 TAOK2 PRPF6 TRIM26 XAB2
BOP1 KRI1 PRRG2 PCYT2 MYH15 ZNF467 MAPRE3 PABPN1 FBRS STX4 FOXP4 PIAS3 CPSF7 CDC16 SYMPK DDX42 TRIM8 CALCOCO1 RNF167 MEN1 AXIN1 TRIM28 DDRGK1 ATXN2L RNPEP
CCDC47 ANAPC2 FCF1P2 CCDC92 HNRNPA1 MAPK11 TAFAZZIN ITPK1 DHX38 ZDHHC7 SNRNP70 FUBP3 THOP1 HDAC7 SMARCD1 ACTR1B VASP SORBS3 MBD2 CATSPER3 CIRBP VAV2 ZNF575 HNRNPA3 HNRNPAB
CHRAC1 ACBD4 ELAC2 PROSER1 RRP36 TATDN2 SPTBN4 ENGASE MEF2D CIC ADORA1 MCIDAS GORASP2 CNDP2 CDK11B WDR6 YWHAE HNRNPA0 MLLT1 DVL3 ZMYND15 BCAR1 CAST BCL9 GAK
ARHGAP33 VARS1 NUCKS1 C11orf52 CLSTN3 KRABD3 GIT1 PLXNB2 UPF1 TUBGCP2 AAMP RBM11 FAM120A AKT1 MARK2 RABL6 PHF2 CBLC DROSHA SLC35D2 LRCH4 C9orf43 LAS1L LL0XNC01-240C2.1 CFAP36
SAFB2 CNOT12 SART1 SDF4 MYO1C CSDE1 AC002310.11 MAST2 IZUMO4 PTMA STAT6 ZFPM1 TCEA2 ZNF768 HNRNPM INPPL1 PSMD2 WBP2 FTSJ3 CNTROB PLD2 SUPT5H STRADA SH2D2A AC005077.14
INO80B AUP1 PARD6A NPM2 LMTK3 NOLC1 CSNK1D RAP1A SF1 RUSF1 ILDR1 GLYR1 SH3GL1 LZTR1 LMF2 GRIK5 DIAPH1 SIN3B SLTM PLEKHA4 ZFP69 RP13-608F4.5 SH2D4A ACTR2 PLEKHG4
CCHCR1 LEMD2 AURKC SRRM2 CSK DENND4B SHKBP1 SMARCC1 TFCP2 ODAM ATP2C1 THRAP3 NFIC TBCD ARID5A SCMH1 RING1 FBXO41 CTTN MSL3 KLHDC9 AARS1 ACIN1 RFXAP RASGEF1C
